Organism: Homo sapiens
Source: Enrichr library PheWeb 2019
Set type: genes mapped to variants associated with a trait
Resource: http://pheweb.sph.umich.edu/

Genes (19):
- CFAP161 (cilia and flagella associated protein 161)
- MPDZ (multiple PDZ domain crumbs cell polarity complex component)
- FRK (fyn related Src family tyrosine kinase)
- SORBS1 (sorbin and SH3 domain containing 1)
- ZNF638 (zinc finger protein 638)
- RSU1 (Ras suppressor protein 1)
- SH3GL3 (SH3 domain containing GRB2 like 3, endophilin A3)
- ESR1 (estrogen receptor 1)
- DIRC3 (disrupted in renal carcinoma 3)
- NAGK (N-acetylglucosamine kinase)
- CACNA2D3 (calcium voltage-gated channel auxiliary subunit alpha2delta 3)
- DIAPH3 (diaphanous related formin 3)
- CBLN1 (cerebellin 1 precursor)
- LPIN2 (lipin 2)
- EPCAM (epithelial cell adhesion molecule)
- SLCO5A1 (solute carrier organic anion transporter family member 5A1)
- CACNB4 (calcium voltage-gated channel auxiliary subunit beta 4)
- ANAPC1 (anaphase promoting complex subunit 1)
- TRARG1 (trafficking regulator of GLUT4 (SLC2A4) 1 (gene/pseudogene))

Set: Renal dialysis
